Organism: Candida parapsilosis CDC317
Source: Gene Ontology annotations
Aspect: biological process
Evidence codes: IEA electronic annotation

Genes annotated directly (1):
- ADO1 (adenosine kinase): acts upstream of or within, IEA

GO term: purine ribonucleoside salvage
Any process which produces a purine nucleoside from derivatives of it, without de novo synthesis.
Identifier: GO:0006166
Parent terms: is a purine-containing compound salvage; is a nucleoside salvage; is a purine ribonucleoside biosynthetic process
